outer acrosomal membrane
Macaca mulatta, Gene Ontology annotations

The acrosomal membrane region that underlies the plasma membrane of the sperm. This membrane fuses with the sperm plasma membrane as part of the acrosome reaction.

Identifier: GO:0002081
Parent terms: is a cytoplasmic vesicle membrane; part of acrosomal membrane
Aspect: cellular component
Evidence codes: IBA biological aspect of ancestor; IEA electronic annotation

Genes annotated directly (3):
- EQTN (equatorin): is active in, IBA
- SPACA4 (sperm acrosome associated 4): located in, IEA
- TEKT3 (tektin 3): located in, IEA
